GO term: cytoplasmic side of endoplasmic reticulum membrane
Species: Canis lupus familiaris
Database: Gene Ontology annotations
Description: The leaflet of the endoplasmic reticulum membrane that faces the cytoplasm, including any protein embedded in, attached to, or peripherally associated with it.
Identifier: GO:0098554
Parent terms: is a cytoplasmic side of membrane; part of endoplasmic reticulum membrane
Child terms with annotated genes: cytoplasmic side of rough endoplasmic reticulum membrane (3)
Aspect: cellular component
Evidence codes: IBA biological aspect of ancestor; IEA electronic annotation

Genes annotated directly: is active in, IEA (12):
- ALG14 (ALG14 UDP-N-acetylglucosaminyltransferase subunit)
- ALG2 (ALG2 alpha-1,3/1,6-mannosyltransferase)
- ALG5 (ALG5 dolichyl-phosphate beta-glucosyltransferase)
- CERS1 (ceramide synthase 1)
- CERS2 (ceramide synthase 2)
- CERS4 (ceramide synthase 4)
- CERS5 (ceramide synthase 5)
- DEGS1 (delta 4-desaturase, sphingolipid 1)
- KDSR (3-ketodihydrosphingosine reductase)
- LSS (lanosterol synthase)
- SPTLC2 (serine palmitoyltransferase long chain base subunit 2)
- SQLE (squalene epoxidase)

Genes annotated directly: is active in, IBA | located in, IEA (5):
HM13 SPPL2C SPPL2B SPPL3 OTULINL

Genes annotated directly: located in, IEA (5):
SPPL2A PKD2 EPM2AIP1 PTPN1 EPM2A

Further genes annotated to more specific terms (1):
- RPL27 (ribosomal protein L27)
